hydronephrosis
Homo sapiens, Alliance of Genome Resources disease annotations

An urinary system disease that is characterized by swelling of one or both kidneys due to incomplete voiding of urine.

Identifier: DOID:11111
Synonyms: hydronephroses
Parent terms: is a urinary tract obstruction; is a kidney disease
Child terms with annotated genes: congenital anomalies of the kidney and urinary tract 2 (4)
Evidence codes: IEA electronic annotation; IEP expression pattern; IMP mutant phenotype

Associated genes (5):
- TBXAS1 (thromboxane A synthase 1): marker via orthology, IEA based on Tbxas1 (Rno)
- LCN2 (lipocalin 2): marker, IEP PMID:21279810
- AGT (angiotensinogen): implicated, IMP PMID:12399452
- IL1B (interleukin 1 beta): marker via orthology, IEA based on Il1b (Rno)
- HAVCR1 (hepatitis A virus cellular receptor 1): marker, IEP PMID:21279810

Further genes annotated to more specific terms (4):
- TBX18 (T-box transcription factor 18)
- MMP9 (matrix metallopeptidase 9)
- BMP4 (bone morphogenetic protein 4)
- TIMP1 (TIMP metallopeptidase inhibitor 1)
